Organism: Homo sapiens
Source: Enrichr library Rummagene signatures
Set type: gene sets mined from supplementary tables of open-access papers
Resource: https://rummagene.com/

Labelled down (9):
- ZNF146 (zinc finger protein 146)
- FASTKD4 (FASTK mitochondrial RNA regulator 4)
- RAB11FIP1 (RAB11 family interacting protein 1)
- KCNN2 (potassium calcium-activated channel subfamily N member 2)
- VSNL1 (visinin like 1)
- ZMYND8 (zinc finger MYND-type containing 8)
- SLC44A2 (solute carrier family 44 member 2 (CTL2 blood group))
- XKR8 (XK related 8)
- GNL3 (G protein nucleolar 3)

Gene list: PMC3145766-pone.0022856.s007.xlsx-Down-reg-overrep-bp-BINGO-Unnamed 166
Study: PMC3145766
